carbohydrate derivative metabolic process
Candida albicans SC5314, Gene Ontology annotations

The chemical reactions and pathways involving carbohydrate derivative.

Identifier: GO:1901135
Synonyms: carbohydrate derivative metabolism
Parent terms: is a metabolic process
Child terms with annotated genes: fructose 6-phosphate metabolic process (2); fructose 2,6-bisphosphate metabolic process (4); aminoglycan metabolic process (15); amino sugar metabolic process (20); pentose-phosphate shunt, oxidative branch (4); glycoprotein metabolic process (85); nucleoside metabolic process (19); nucleotide-sugar metabolic process (11); 2'-deoxyribonucleotide metabolic process (6); glycoside metabolic process (1); glyceraldehyde-3-phosphate metabolic process (4); ribose phosphate metabolic process (73); fructose 1,6-bisphosphate metabolic process (2); beta-D-galactose catabolic process via UDP-galactose, Leloir pathway (1); glucose 6-phosphate metabolic process (13); alditol phosphate metabolic process (4); carbohydrate derivative catabolic process (36); carbohydrate derivative biosynthetic process (190); liposaccharide metabolic process (37)
Aspect: biological process
Evidence codes: IEA electronic annotation

Genes annotated directly (2):
- PGI1 (glucose-6-phosphate isomerase): acts upstream of or within, IEA
- CAALFM_C405400CA (uncharacterized protein): acts upstream of or within, IEA

Further genes annotated to more specific terms (257):
ADE1, ADE12, ADE13, ADE17, ADE2, ADE5,7, ADE6, ADE8, ADK1, ADO1, AGM1, ALG1, ALG11, ALG2, ALG5, ALG6, ALG7, ALG8, ALG9, ANP1, APA2, APT1, ARV1, ATP1, ATP14,
ATP16, ATP17, ATP18, ATP19, ATP2, ATP20, ATP3, ATP4, ATP5, ATP6, ATP7, ATP8, ATP9, AUR1, BMT1, BMT3, BMT5, BMT6, BST1, CAALFM_C101150CA, CAALFM_C102320CA, CAALFM_C104280CA, CAALFM_C111080WA, CAALFM_C111790WA, CAALFM_C114310WA,
CAALFM_C201160WA, CAALFM_C201860CA, CAALFM_C203210WA, CAALFM_C203360WA, CAALFM_C204340CA, CAALFM_C205050CA, CAALFM_C207420WA, CAALFM_C207430CA, CAALFM_C207790CA, CAALFM_C209970CA, CAALFM_C210200WA, CAALFM_C210790CA, CAALFM_C300470WA, CAALFM_C306410CA, CAALFM_C307490WA, CAALFM_C401820CA, CAALFM_C406230CA, CAALFM_C406860CA, CAALFM_C407200CA, CAALFM_C500260WA, CAALFM_C501200WA, CAALFM_C502220CA, CAALFM_C502820CA, CAALFM_C503460CA, CAALFM_C504330WA,
CAALFM_C505020CA, CAALFM_C505040WA, CAALFM_C505210WA, CAALFM_C505360CA, CAALFM_C601370WA, CAALFM_C602290CA, CAALFM_C602940CA, CAALFM_C603130WA, CAALFM_C604340WA, CAALFM_C700060CA, CAALFM_C700150WA, CAALFM_C701570CA, CAALFM_CR00690CA, CAALFM_CR02800CA, CAALFM_CR03160WA, CAALFM_CR03740CA, CAALFM_CR04280CA, CAALFM_CR06030CA, CAALFM_CR08470WA, CAALFM_CR08550WA, CDC19, CDC21, CHS1, CHS2, CHS3,
CHS4, CHS7, CHS8, CHT4, CRH11, CRH12, CWH41, CWH43, CYR1, DAC1, DFG10, DIE2, DOM34, DPM1, DPM2, DPM3, DUT1, ECM39, ENO1, ERI1, FBA1, FCA1, FHL1, FMP28, GAL10,
GAL102, GAL7, GDA1, GFA1, GIG1, GLK1, GLK4, GNA1, GND1, GPD1, GPD2, GPI1, GPI13, GPI14, GPI15, GPI19, GPI2, GPI7, GPM1, GPM2, GUA1, GUP1, GUT1, GUT2, GWT1,
HAP41, HEX1, HOC1, HPT1, HSX11, HXK1, HXK2, IMH3, IPT1, ISN1, KRE5, KTR2, KTR4, LAC1, MCD4, MEU1, MIT1, MNN1, MNN10, MNN11, MNN12, MNN13, MNN14, MNN15, MNN2,
MNN21, MNN22, MNN23, MNN24, MNN26, MNN4, MNN41, MNN42, MNN43, MNN44, MNN45, MNN46, MNN9, MNS1, MNT1, MNT2, MNT3, MNT4, MTS1, NAG1, NUP, NUS1, OCH1, OST1, PDE1,
PFK1, PFK2, PFK26, PGK1, PMI1, PMM1, PMR1, PMT1, PMT2, PMT4, PMT5, PMT6, PNG2, PNP1, PRS1, PRS5, QCR10, RER2, RHD1, RKI1, RNR1, RNR21, ROT2, SAH1, SCS7,
SLD1, SMP3, SOL3, SPF1, SPT14, SRB1, SRT1, STF2, STT3, SUR2, TAL1, TDH3, TFP1, TKL1, TPI1, TPK1, TRM12, UAP1, UGP1, URA1, URA3, URA5, URA6, URA7, UTR2,
VAN1, VMA2, VRG4, WBP1, YNK1, YSA1, ZWF1
